cellular response to increased oxygen levels
Danio rerio, Gene Ontology annotations

Any process that results in a change in state or activity of a cell (in terms of movement, secretion, enzyme production, gene expression, etc.) as a result of a stimulus reflecting an increase in the level of oxygen.

Identifier: GO:0036295
Synonyms: cellular response to raised oxygen levels
Parent terms: is a response to increased oxygen levels; is a cellular response to oxygen levels
Aspect: biological process
Evidence codes: ISS sequence or structural similarity

Genes annotated directly (1):
- atp6v0d1 (ATPase H+ transporting V0 subunit d1): involved in, ISS
